Human enterovirus C102 2a
Homo sapiens, Enrichr library Virus-Host PPI P-HIPSTer 2020

Set type: human proteins that interact, or are predicted to interact, with a virus or viral protein
Resource: http://phipster.org/

Genes (15):
YWHAG SUMO2 YWHAZ SFN NPM1 YWHAB SRC YWHAE YWHAH ATM STAT3 GRB2 STAT1 YWHAQ BAG3
